Disease: Noonan syndrome 1
Species: Rattus norvegicus
Database: Alliance of Genome Resources disease annotations
Description: A Noonan syndrome that has material basis in the PTPN11 gene on chromosome 12q24.
Identifier: DOID:0060578
Synonyms: Noonan syndrome type 1; NS1
Parent terms: is a autosomal dominant disease; is a Noonan syndrome
Evidence codes: IEA electronic annotation

Associated genes (2):
- Ptpn11 (protein tyrosine phosphatase, non-receptor type 11): implicated via orthology, IEA based on PTPN11 (Hsa), Ptpn11 (Mmu), csw (Dme)
- Ptpn6 (protein tyrosine phosphatase, non-receptor type 6): implicated via orthology, IEA based on csw (Dme)
